# nephronophthisis 15

Organism: Homo sapiens
Source: Alliance of Genome Resources disease annotations
Evidence codes: IAGP association of genotype and phenotype

A nephronophthisis that has material basis in homozygous or compound heterozygous mutation in the CEP164 gene on chromosome 11q.

Associated genes (1):
- CEP164 (centrosomal protein 164): implicated, IAGP

Identifier: DOID:0111123
Synonyms: CEP164-RELATED CONDITION; NPHP15
Parent terms: is a nephronophthisis
